# BUSPIRONE

Organism: Homo sapiens
Source: DGIdb

Targets (6):
- ALDH1A1 (aldehyde dehydrogenase 1 family member A1): DTC
- DRD2 (dopamine receptor D2): TEND, TdgClinicalTrial
- EHMT2 (euchromatic histone lysine methyltransferase 2): DTC
- HTR1A (5-hydroxytryptamine receptor 1A): agonist; GuideToPharmacology, TEND, TTD, TdgClinicalTrial
- NFE2L2 (NFE2 like bZIP transcription factor 2): DTC
- PRL (prolactin): NCI
